# detection of mechanical stimulus

Organism: Schizosaccharomyces pombe
Source: Gene Ontology annotations
Aspect: biological process
Evidence codes: EXP inferred from experiment

The series of events by which a mechanical stimulus is received and converted into a molecular signal.

Genes annotated directly (1):
- wsc1 (transmembrane receptor Wsc1): involved in, EXP PMID:34666001

Identifier: GO:0050982
Parent terms: is a detection of external stimulus; is a detection of abiotic stimulus; is a response to mechanical stimulus
